Organism: Mus musculus
Source: MSigDB 2026.2.Mm, GO biological process

Members (32):
Il1b, Trh, Syt4, Homer2, Cck, Htr6, Ptger2, Gabbr1, Npy5r, Ptgs2, Avpr1a, Dpysl2, Grm2, Hrh3, Dtnbp1, P2rx7, Adora1, Avpr1b, Rab3gap1, Snca, Snap25, Slc38a2, Prkg1, Il1rn, Grm7,
Nr3c1, Avp, Kmo, Ntsr1, Stxbp1, Adora2a, Grin2b

Set: GOBP_REGULATION_OF_GLUTAMATE_SECRETION
regulation of glutamate secretion
Exact source: GO:0014048
